Phenotype: abnormal skin turgor
Species: Mus musculus
Database: Mouse Genome Informatics, Mammalian Phenotype annotations of single-gene genotypes
Description: anomaly in the ability of the skin to resist deformation; influential factors include dehydration and age
Identifier: MP:0003652
Synonyms: abnormal turgor
Parent terms: is a abnormal skin condition
Child terms with annotated genes: decreased skin turgor (5)

Genes whose perturbation gives this phenotype (3):
- Fbn1 (fibrillin 1): Fbn1<tm2.1Hcd>/Fbn1<+> PMID:24107997; Fbn1<tm3.1Hcd>/Fbn1<+> PMID:24107997
- Gba1 (glucosylceramidase beta 1): Gba1<tm1.1Smoc>/Gba1<tm1.1Smoc> PMID:35711931
- Gnptab (N-acetylglucosamine-1-phosphate transferase, alpha and beta subunits): Gnptab<nym>/Gnptab<nym> PMID:25107912

Further genes annotated to more specific terms (4):
- Slc12a1 (solute carrier family 12, member 1)
- Kcnj1 (potassium inwardly-rectifying channel, subfamily J, member 1)
- Rap1gds1 (RAP1, GTP-GDP dissociation stimulator 1)
- Enpp1 (ectonucleotide pyrophosphatase/phosphodiesterase 1)
